Organism: Homo sapiens
Source: Enrichr library Jensen DISEASES
Set type: genes associated with a disease
Resource: http://diseases.jensenlab.org/

Genes (30):
- AVP (arginine vasopressin)
- CRH (corticotropin releasing hormone)
- DSG4 (desmoglein 4)
- ESX1 (ESX homeobox 1)
- GCG (glucagon)
- GH1 (growth hormone 1)
- GHR (growth hormone receptor)
- GHRH (growth hormone releasing hormone)
- GHRHR (growth hormone releasing hormone receptor)
- GLI2 (GLI family zinc finger 2)
- GNRH1 (gonadotropin releasing hormone 1)
- HESX1 (HESX homeobox 1)
- IGF1 (insulin like growth factor 1)
- INS (insulin)
- LHX3 (LIM homeobox 3)
- LHX4 (LIM homeobox 4)
- LIM2 (lens intrinsic membrane protein 2)
- MIR3610 (microRNA 3610)
- OTX2 (orthodenticle homeobox 2)
- POMC (proopiomelanocortin)
- POU1F1 (POU class 1 homeobox 1)
- PRL (prolactin)
- PROKR2 (prokineticin receptor 2)
- PROP1 (PROP paired-like homeobox 1)
- SOX2 (SRY-box transcription factor 2)
- SOX3 (SRY-box transcription factor 3)
- SST (somatostatin)
- TBX19 (T-box transcription factor 19)
- TRH (thyrotropin releasing hormone)
- TSHB (thyroid stimulating hormone subunit beta)

Gene list: Hypopituitarism
